# blepharophimosis

Organism: Rattus norvegicus
Source: Rat Genome Database disease ontology annotations
Evidence codes: ISO sequence orthology

An eyelid disease that is characterized by abnormal narrowness of the palpebral fissure in the horizontal direction caused by the lateral displacement of the medial canthi of the eyelids.

Genes annotated directly (22):
- Arid1b (AT-rich interaction domain 1B): ISO from ClinVar PMID:24674232
- Cdc45 (cell division cycle 45): ISO from ClinVar PMID:28492532
- Cdk13 (cyclin-dependent kinase 13): ISO from ClinVar PMID:25741868
- Clcn4 (Cl-/H+ antiporter 4): ISO from ClinVar PMID:25741868
- Crebbp (CREB binding lysine acetyltransferase): ISO from ClinVar PMID:25741868
- Ep300 (EP300 lysine acetyltransferase): ISO from ClinVar PMID:25741868
- Exosc9 (exosome component 9): ISO from ClinVar PMID:25741868
- Fat1 (FAT atypical cadherin 1): ISO from ClinVar PMID:25741868
- Foxl2 (forkhead box L2): ISO from ClinVar PMID:25741868
- Hspg2 (heparan sulfate proteoglycan 2): ISO from ClinVar PMID:27521129
- Huwe1 (HECT, UBA and WWE domain containing E3 ubiquitin protein ligase 1): ISO from ClinVar PMID:25741868
- Kat6b (lysine acetyltransferase 6B): ISO from ClinVar PMID:25741868
- Kmt2a (lysine methyltransferase 2A): ISO from ClinVar PMID:22795537
- Med13l (mediator complex subunit 13L): ISO from ClinVar
- Pak3 (p21 (RAC1) activated kinase 3): ISO from ClinVar PMID:25741868
- Piezo2 (piezo-type mechanosensitive ion channel component 2): ISO from ClinVar PMID:24726473
- Setd1a (SET domain containing 1A, histone lysine methyltransferase): ISO from ClinVar PMID:25741868
- Smarca2 (SWI/SNF related BAF chromatin remodeling complex subunit ATPase 2): ISO from ClinVar PMID:25741868
- Sox11 (SRY-box transcription factor 11): ISO from ClinVar PMID:25741868
- Traf7 (TNF receptor associated factor 7): ISO from ClinVar PMID:25741868
- Ube3b (ubiquitin protein ligase E3B): ISO from ClinVar PMID:23687348
- Zbtb18 (zinc finger and BTB domain containing 18): ISO from ClinVar

Further genes annotated to more specific terms (4):
Brpf1 Med12 Rpl10l Scarf2

Identifier: DOID:10348
Synonyms: blepharophimoses
Parent terms: is a physical disorder; is a eyelid disease; is a Eye Abnormalities
Child terms with annotated genes: Ohdo syndrome (4); blepharophimosis-impaired intellectual development syndrome (1); Kaufman oculocerebrofacial syndrome (1); Van den Ende-Gupta syndrome (1); blepharophimosis, ptosis, and epicanthus inversus syndrome (1); Marden-Walker Syndrome (1); Intellectual Developmental Disorder with Dysmorphic Facies and Ptosis (2)
